Set: GNL3
Species: Homo sapiens
Database: Harmonizome dataset NURSA Protein-Protein Interactions
Description: guanine nucleotide binding protein-like 3 (nucleolar). The protein encoded by this gene may interact with p53 and may be involved in tumorigenesis. The encoded protein also appears to be important for stem cell proliferation. This protein is found in both the nucleus and nucleolus. Three transcript variants encoding two different isoforms have been found for this gene. [provided by RefSeq, Nov 2010] (NCBI Entrez Gene Database, 26354)
Link: http://www.ncbi.nlm.nih.gov/gene/26354
Set type: interacting protein
Association: protein-protein associations by co-occurrence of proteins in complexes recovered using IP-MS
Measurement: protein complex by immuno-precipitation followed by mass spectrometry

Genes (5):
- H1-2 (H1.2 linker histone, cluster member)
- RAB3GAP1 (RAB3 GTPase activating protein catalytic subunit 1)
- C4A (complement C4A (Chido/Rodgers blood group))
- FADD (Fas associated via death domain)
- NF1 (neurofibromin 1)
